inner SZ in dorsomedial parietal cortex (area 7m)
Homo sapiens, Harmonizome dataset Allen Brain Atlas Prenatal Human Brain Tissue Gene Expression Profiles

Set type: tissue
Association: gene-tissue associations by differential expression of gene across tissues
Measurement: gene expression by microarray

High expression (1379):
KCNN1, SERINC2, NKX3-2, MBTPS1, LY6G6D, PRDX1, DMRTB1, PPP1R17, KXD1, SORBS2, UNC5D, POLG, PEX12, NHLH1, PIGH, JUND, OR1D4, C7orf33, RNF112, SDCBP, LOC653653, DPP9, MYT1, TEX101, STAM,
DDX55, MYL11, TUBGCP3, TIMM10B, ZBTB25, KRT16P2, DMAC2, COX15, DTX3L, ROBO2, CTDSP2, RPL3P2, EPHB6, DRG2, LILRP2, DDAH2, NONO, CNR1, TTYH2, ABHD16A, SYNRG, COL9A3, ZNF217, PSME1, KCTD6,
GPR108, NNMT, PC, CORO1C, DELE1, GNS, ZNF528, SPCS2, CUL1, DENND11, IFNA16, USP44, ZSCAN22, IMPG2, ZSCAN5B, PREX1, ITPRID1, PSEN1, KLF13, LRP8, EIF3F, PTGIS, FANCF, RIPK3, THYN1,
BGLAP, PDE9A, XRRA1, DMRTA2, SH2D6, ZNF286A, WNK2, MMP19, IRF2BPL, ACSM1, ATP6V1G3, COL9A2, FCN1, OXTR, ZNF560, ARHGEF2, NHSL2, SLCO4C1, TFCP2, LDLR, ZNF227, TP53, BRWD3, SPIRE1, PRKX,
CLEC1B, NUBP1, MANSC1, G6PC3, DISP3, TMEM158, TTYH3, RASGRP1, DHRSX, MBD6, EZR, ANGEL1, ARAP3, GLRX5, OR7E36P, CA12, FOXM1, VANGL2, TRIR, OR2A20P, GPX3, CDV3, OR7E156P, DUSP16, IMPDH2,
PRKAB1, KLC4, AKR1C6P, MIER3, GABARAP, HKDC1, CCDC97, LOC440311, ZNF239, PGRMC2, MYO1A, RBBP5, LOC390282, UPF3A, CCNB1IP1, RALBP1, ELL, PENK, C14orf93, QSER1, UBE4B, SMIM7, TRHR, SNX33, DYNLT2,
AQP6, HES6, UTP11, LRFN4, KIAA1755, MVB12A, SNRNP27, MAPRE1, RFT1, LOC286359, TCF3, PSKH1, P2RY8, SLCO5A1, LINC00593, ADGRG1, CECR2, RFX5, WDR86, PHF21B, RPA1, MTHFSD, LPCAT1, DBN1, ATP5PF,
SMARCE1, PRDM10-DT, ARK2N, RAD52, GLA, PRKY, LPCAT3, TG, ZNF394, ZNF423, EIF2AK1, ZNF33A, STAT5B, SEPTIN9, PEF1, TREML1, GLYATL2, OR7E24, POLR2J, PELI3, CHTF18, GSAP, SERPING1, PSMA8, PRAG1,
NYNRIN, PEPD, HNRNPA1, GKN2, CDK2AP1, LGALS3, SCAMP2, SLC37A4, WDFY3-AS2, LEMD1, FHOD3, ATF6B, HECA, PCBP2, PABIR3, PPP6R2, INVS, EMX2OS, TRIP10, NEUROD4, LHX2, POLR2C, SLC4A11, PHLDA1, CWF19L1,
ZNF207, IL17RC, TASL, DERL1, EPB41L3, FLT3LG, RSBN1, AGAP4, RAB12, MGC72080, HNRNPA1P12, NOP53, CCDC77, DANCR, POLR3A, EOMES, RHD, ANXA7, INSM1, ELAPOR1, GPR146, SUSD1, LOC100132062, CSTB, AAAS,
XRCC1, SLC1A2, LOC729859, DNA2, MRPL9, HDAC8, PHKA2, THOC6, ZNF253, PCDHB16, DUSP14, CPNE3, OR1D5, MED20, ANGPTL2, ST13P4, PAG1, C6orf89, TMED7, HAUS5, HMGN2P46, ATPAF2, SLC33A1, RAB4A, MYO10,
DOLPP1, SACK1D, PDHB, HSPBAP1, CCER2, EME1, POGZ, NR4A1, ADSL, OR10W1, MBD3, STAP1, CCDC88C, IER2, DERL3, TXNL4A, LOC284837, CCL19, OR2A1, WIPF3, NF1, IGSF9, SRP14, APEX1, SELENON,
ZNF582, PKNOX1, PLIN5, HMGB4, UBE2T, NKAIN3, DMRTA1, EIF2D, DCLRE1C, SLCO1C1, RFFL, PTK7, KRT5, PSME4, KBTBD2, C2orf81, RACK1, PCDHB2, UBE2S, EIF3G, HCFC1, NDUFA7, CILP2, TIMELESS, NHEJ1,
KCNH7, SLC38A10, CDC25B, CCDC141, SEC23B, DHX8, KDM3B, FGFRL1, LOC254028, SLC16A10, MKNK1, TSPAN5, RPL10L, UBL7, EDC3, CAMP, ZNF205-AS1, COMMD4, TMPO, POLR2J4, SELP, LIMS3, SELENOP, ZDHHC15, STX10,
CCDC149, KCNN3, MBTPS2, S100A12, THSD1, NKX2-6, ZNF664, CFAP58, TENM4, ASB1, CUEDC2, SIK2, GMCL1, BCKDHA, PDE6A, QARS, AKT1S1, APTX, UTF1, NKAP, IGFBPL1, GP1BA, FRG1, MPDU1, MED6,
IRF7, ATP6V1G1, RANBP1, PGGHG, EZH2, POLD2, IL13, PRND, OPN3, LANCL1, FAM53B, PLIN4, RLBP1, NCOA5, GNMT, TPP1, KCND1, ATP6V0E1, MFGE8, ZSCAN9, OR5K4, NEDD4L, IFITM3, RMI2, ITPRIP,
CALCOCO1, ROM1, SKIDA1, ZSCAN30, NUP188, SMTN, SPATC1L, OGDH, LEPROTL1, MAPK1IP1L, FEN1, ZNF438, FAHD2A, TRRAP, PRPF38A, ZDHHC4, BRD9, PPFIBP2, TEDC1, IP6K1, PMAIP1, NEMP1, SLC6A10PB, PLXNB1, HAUS4,
BICD1, NLRC3, MEX3A, GCA, LOC389842, NAB1, EDEM1, RRP36, TYK2, ZDHHC22, SSX2B, HNRNPA1P33, CENPO, AFG3L1P, SLC22A23, ASAP1, DNAJC4, VPS33A, TRIP11, MED18, TRIP12, SSTR2, COL16A1, PDCD4-AS1, SEMA5B,
TCTN3, FADS1, ATF6, DHX33, KLHL6, VKORC1, DNAJC1, MPST, KYAT1, ABCC3, RHAG, PXT1, PCARE, UBIAD1, SNRPA, PARP11, CDT1, NEURL3, SCT, HMGB3P22, SIX5, CPSF4, TTC39B, EML6, LOC442572,
LOC646517, NME4, LRRC55, VSX2, PLCE1, SEPHS1P4, LINC02145, SPART-AS1, PLEKHG4, HMGB3P6, KIF7, HDLBP, TICAM2, FBLN1, APPL2, PAXIP1, LDLRAD4, TNIP1, NUAK2, PHF13, COG2, CNOT11, ZNF287, CHRDL1, DBF4B,
ALG8, USP3, ZHX3, GSTM5, PGAP1, AKAIN1, CNOT4, MFAP4, BTF3P11, ZNF232, SNRPD3, KCNQ3, GID4, WDR62, CCNF, CFHR4, APOBEC4, SAXO6, PACSIN3, ANKZF1, CNBD2, ATAT1, MED16, LOC646999, RAB3IL1,
C19orf48P, DOCK8-AS1, SHMT2, HMG20B, SSTR5, ITPRIPL1, SVIL, AIRIM, CHMP3, PLP2, LINC01089, PIH1D1, PCDHB15, PECR, CENPH, SUN2, MIR99AHG, GRAP, SLC66A1, LMNB1, UHRF1, LOC100129478, CHCHD3, FLOT2, PAFAH1B1,
TTC31, MFAP2, SKA2, LOC100128816, LEUTX, MKI67, MAPK7, APOL4, KRT79, SPC24, ZNF616, STAP2, RHPN1-AS1, PPBPP2, MSANTD4, ANTXR2, WDR53, FDFT1, PABIR2, TBP, KMT5C, CERS5, SH3TC2, ZNF586, ARAF,
TP53INP1, JMJD6, TXNRD2, CDON, NIT1, RGR, HS3ST1, SLC38A9, ZWILCH, C19orf18, MYC, GINS2, CDC45, FRMD4A, NRM, SLC24A5, KIF19, FBXO8, ACTMAP, LINC01560, GTF2I, SREBF1, CLIC4, CEP85, CHST12,
MRPL50, CNMD, TGIF1, ANP32E, RNF114, CERS4, SHKBP1, WRAP73, KIFC2, MAD2L1, LOC727803, ELAVL1, BTG3, GDF9, NLRP14, ENDOG, PLA2G3, RCC2, GNLY, STK17A, HAPLN3, SYNGR1, EMP2, CYTH1, CD40,
RTL8A, FAAH2, KCTD15, NADK2, EMILIN2, TMEM95, SERP1, POTEM, CSTF2, HEATR1, PROS1, SWI5, LOC100129034, LTA4H, WASHC5, FABP5P3, TSEN34, CALHM2, LRP5, ALKBH1, KNSTRN, PMF1, SCO1, DUSP1, XRCC2,
LOC100130331, NSUN3, ALMS1, SHLD1, PPT2, INSIG1, NIPA2, PLEKHM1, CCDC124, APOBEC3D, CCS, AKT2, SIRPB1, GOLGA6L2, GTF2IRD2P1, ZNF581, KPNA2, CDC6, ZFP64, KRABD5, SMURF2, TMSB15B, AIF1L, CCNA2, CCNG2,
BAALC-AS2, GRK2, NOP56P2, PLXNB2, CERS1, AURKA, SMPDL3A, GADD45A, SUMO2, CNN2, SMARCD2, ETHE1, SLC1A5, PRKD2, ODC1, SLC39A11, PIM3, MGC16275, KMO, HDAC3, LPAR2, SCAF4, WDFY3, NR2E1, AKR7L,
DENND1B, KYAT3, ACP1, SETD7, TMEM177, TEAD2, PRDX2, ZNF628, FABP5, DHX35, MAVS, NELFCD, ZNF577, ANGPTL1, KLHL24, GMPS, SNCAIP, MDM2, RTKN, THOC1, CLCN2, REC8, NSMCE1, SHROOM3, MFAP1,
ZNF367, MFNG, SH3BP1, USP39, LIMS1, LOC728613, TBC1D1, RPL10P1, MTFR1, LINC02210, HSCB, DAPK2, FBH1, OR13C8, CDK5RAP3, LOC100129492, ZNF426, RECQL4, CKAP2, PUS10, FEM1C, BLOC1S5, GPS2, GLIDR, WBP2,
XKR5, PKMYT1, SRRT, TP53RK, MYO6, STOX1, EFNA2, RACGAP1, WDR76, ING1, EDRF1, MRPL47, ST13P2, ZNF490, LRP4, HES1, TRIP13, USH1C, NUDT4, MARCKS, GUSB, ZNF219, EMX1, ADAT3, RASD1,
EEF1D, TMEM219, DIPK1C, OR7E91P, H2BC12, EFNB2, CRADD, PHLPP1, BUB3, LCTL, XRCC6, MRM2, FARS2, KIAA0586, RNF144A, OTUD7B, NASP, ADGRF4, DCP1B, MIR1915HG, PPBP, OR7E5P, LRIG3, LMNB2, E2F1,
PPIL3, PPP1R13L, GCG, KDM5D, GPR152, NSMCE2, S1PR3, MBD2, RBMX, HMGB3, KCNJ10, EMX2, RMND1, RRP8, B3GNT8, HMGN1, H2AZ2, ZNF639, HNRNPA1P35, NUDT4B, SEPHS1, SKIL, SLC13A3, SLC30A1, LSM5,
SOX11, SPAG5, STS, CAPN9, MPZL2, NUDT5, CYP27C1, DPY19L1, MXRA8, POLL, USP46-DT, FOS, MIR9-1HG, LOC149351, TRAF2, HMGB3P27, FOXN3, PCDHGB7, CENPW, PDLIM7, UBE2C, HSF1, ACADSB, CHRDL2, DCPS,
UBE2I, PIN4, ZNF93, SMPX, FOXP4, TTI2, NADSYN1, FAHD2B, PCNX1, RALY, FYN, JAM2, IGDCC3, DSPP, ATG14, ICE1, NUDT19, ZNF282, MIR155HG, HOMER3, ELP5, MRPS7, CASC15, CTTN, TMCO6,
APPBP2, ZNF14, CDK12, CDK4, ZNF691, APOM, POLR2D, MEX3B, PTBP1, MRPL10, CAPG, ZNF670, HMGB3P24, DVL3, FZD8, PHLDB1, PPP2R5C, HBA2, SMOC1, PCDHB5, TXNDC12, COL4A6, EDN2, PRPF31, CCN1,
ST13P1, GMNN, AQP5, ABT1, SMARCD1, PLK1, TPGS2, ABHD3, RFC4, HNRNPA1P60, TMSB4X, ST13P18, INHBB, CENPI, TRAPPC9, DCHS1, PDE6B, FCRL5, TCN1, TK1, CYP2C8, CCND2, SGPL1, PLAGL2, KLC1,
MIR924HG, BMPR1A, ZNF137P, SGF29, CDHR1, TROAP, TMEM237, SLC6A10P, LINC00921, ARHGAP17, LIPT2, ACTL6A, HBP1, ZC3H4, PHACTR4, BYSL, NRG1, BAZ2B, FUBP3, CCNB2, XPO4, C1orf226, SOX3, PRO2012, UCKL1,
NCK1, CBR3, OXA1L, LRRC37A17P, CMC1, C19orf53, FES, DTL, EIF4EBP2, RASSF2, JTB, PSMG2, DSN1, PFKFB3, GTF2IP1, OR1A2, AKR7A3, INSIG2, TEAD4, SYNE2, BUD13, TRIM39, RAB8A, CNOT12, FBXO32,
MYBL2, RTCB, DPH5, ABCB9, LRRC47, TRIM43, NUP93, SMAD9, HEMK2, U2AF2, ZNF615, C15orf40, BIN3, TPX2, RBM41, PLCB3, GYPB, TRMT5, NFATC3, PCLAF, TIMM50, RUMY4, HNMT, PCNA, PRR14,
RTRAF, LOC441722, CWC25, CDC42EP3, DMRT3, MAN2B1, ZNF558, SLC16A13, GADD45G, LRRC57, POLR2M, CRLF3, RELA, RNPEPL1, DNAJC28, OGFOD3, CD34, HIF3A, PHYHD1, ROR1, XPNPEP2, PRDM16, GIMAP4, PMEPA1, TBL3,
ACOT9, GPAT4, UNQ6494, RBM14, NMNAT3, PLIN2, NUP133, CCDC28A, MRPL42, PHF20L1, ECRG4, ACP6, XAB2, AXL, SLC25A24, HMCES, CLLU1-AS1, GLO1, MIEF1, TNS4, TLCD5, CNNM2, CCNB1, ANTXR1, MCM7,
EP400, ATP6V0A2, MTNAP1, TICRR, SMR3B, POTEKP, MKS1, TMEM131L, KLF16, MTMR14, RICTOR, GRTP1, COQ8B, CNTFR, TGFB1I1, CTSK, KRT7, CENPF, DDRGK1, IGF2BP1, SPAG9, HNRNPD, ARMC7, FZD2, BSDC1,
NCAPG2, PSMF1, CCDC93, GRHPR, INTS4P1, FXR2, SMOX, SLC47A1, HMGB3P1, ITGA2B, UCP2, SNRPCP2, H3C1, LOC100131482, ASPDH, IPO5P1, MRPL51, KIF26B, PLCG1, CHRNB4, CATSPER3, ZNF775, LAMC1, CREB5, OAF,
SART3, SNRPD1, NEU1, TMEM11, C10orf71, PPIE, MAT2A, U2AF1, TBCC, PDK2, IL12A, FLJ25758, CDCA3, ZXDC, WBP4, RCN2, KIF20A, FLJ37035, CIRBP, RPL13AP17, HMGB2, SGO1, TEN1, EIF1P3, CKS1BP6,
GSTO2, NEUROG1, CTR9, MAML1, KLK4, BTF3, LSM2, DVL2, AFDN, KIF22, HADHA, BCL2L1, NELFE, ECT2, CHD4, RRM2, MRPL17, LRR1, SGCB, DPM1, KCNE1, VPREB1, SCRN2, REPIN1, HNRNPM,
SNX1, SINHCAF, C10orf55, CALD1, ARL6IP6, ITGA11, EML3, H2AC7, GOLGA8EP, DGKA, SIGLEC11, MEPCE, RFXANK, ORC2, TYMS, TTR, RAD54L, TANK, MNX1, CENPV, PHC2, AMOTL2, C1orf210, CDKN3, PTTG2,
DNPEP, SNX17, COL5A1, CTNNA1, SSU72L6, WEE2-AS1, ANAPC7, TMEM97, CLMB, TMED4, GPR39, KHDC4, FHDC1, KIRREL3-AS3, MOB1A, SMUG1, SCD, MTRF1, SNRPF, ANGEL2, ST8SIA1, NDE1, ZBTB7B, H2AZ1, CPSF7,
ZNF143, DHX9, ASPH, GNG10, AKR7A2P1, CHEK1, LDLRAD3, MAGOH, CBR4, EPHA2, H2BC18, CENPA, MGC34800, AASS, GANAB, ECI2, SIGLEC12, SLC35B2, NXN, H2AX, TPRKB, CENPE, ADIPOR2, PIMREG, CDC23,
GPIHBP1, NCAPD2, METTL2A, CTSV, DXO, PLS1, UBTD2, IDH2, YARS2, PPP1R8, EFCAB3, OCSTAMP, ADGRA3, CDH23, FBXO5, RYK, GNPAT, SAA4, ITGB5, HNRNPUL2, P3H2, CHEK2, CNOT8, FANCD2, AKR7A2,
ELOVL2, EFNB1, IQGAP1, GINS3, GTSE1, EXOSC8, DDX60, DHRS1, FOXK2, C11orf21, GH2, ARSL, H2AC21, UBE2J1, ZGRF1, ARHGEF1, TIFAB, KIF11, TMSB15A, NSD1, RNASEH2B, EFEMP2, ASF1A, ITGA2, HEATR6,
DAPP1, JPT2, OR6K2, RLIM, NR1H4, LGALS3BP, PIM1, ZNF449, ZNF620, MCM10, CSTF1, PCDHB7, GLI3, HBZ, GNG5, HAUS8, EFS, TGIF2, SAP30, GPR137B, ING5, CYSLTR1, NUP37, CYB5B, SH3RF3-AS1,
GPC4, EPB41L4A-AS2, MANEA, IDI2, DDX39A, PATZ1, LDLRAP1, RBL1, CBX3, ERCC1, SLC30A6, ATP9B, PSMB9, AFF4, CEP57L1, SLC27A1, DCSTAMP, GATAD2A, GAB1, CRB1, STAT3, OSER1, CHCHD2P6, FOXK1, ZNF570,
KIF23, TRIM34, TSPAN11, ASB3, UHMK1, MKRN3, LOC100288788, CHST14, WARS2, RCN3, EIF3I, CLK2, MANF, ESPL1, TBC1D5, SAAL1, LIM2, KRT8P45, LAPTM4B, RHOD, PRPF3, RAB5C, SERPINB7, PTTG3P, PAFAH1B2,
GCN1, MSL2, PIGU, CRTC3, AP3B1, KIF18A, MACF1, NR1H2, CSRNP1, MSI1, H3P6, DDX41, TNFSF18, CENPL, CCNL1, NINJ1, CPSF3, LZTS2, ZNF784, BIRC5, CDCA5, CABP7, HSD17B7, RSL1D1, FOLH1B,
RFC2, CHRNA10, ADAM10, FFAR2

Low expression (238):
FAM169A NAA80 SMARCA2 LRRC73 CDKL3 CCDC30 MEG3 PRORSD1P ERICH2 CEP19 EPHA1 VLDLR SHANK3 NAV3 AMD1 LETM2 RIMBP3 WNK3 DRC11 ZNF624 NPM2 KCNIP1 FAM133A ABCG4 OGDHL
MIR22HG PIAS2 KCTD12 LOC392145 GPRASP1 SLC30A10 UBE2Z NECTIN3 LINGO2 GABRA2 ARHGAP20 FAM151B FAM135B GRIA4 SLC2A13 RIMS2 DIS3L SORCS1 CFAP43 SDAD1 HSPA9 SFTPD CFAP92 RIMS1 PPFIA4
FRMD3 GNAL HS6ST3 TAX1BP1 NOCT RGS9 CPNE8 NECAB1 CALN1 NRG2 ARMCX2 GRM1 TRPM3 ZNF667 LOC400553 ANKRD30BP2 CAMK1 SLC24A1 TENM2 GHSR TMEM191A ATG9B MDGA2 ERICH3 RASAL2
CACNA2D3 FAM78A MCF2 PRR29 GPRASP2 TMEM125 SVOPL PCDH19 ZNF473CR CSMD3 SYNPO2 CPNE4 LRRN3 XKR4 TMEM232 ATP5IF1 PTGDS DMRTC2 DRC9 CDX1 NTRK2 INKA1 SPHKAP PATE3 LOC441052
HCRTR2 FGF7 DORIP1 KIRREL3 CNTNAP4 MSANTD1 ZNF396 UBE2E2 HS3ST5 ARHGAP26 B3GALT1 BBOF1 GCK RNF152 RGS6 ABLIM2 PABPC1L2A CRACR2A PPM1M PSCA PIP4P2 NGEF MYBPC2 NAP1L3 PRNP
TMEM150C ARMC9 CREG1 TNNI3 SLC8A1 HTR7P1 TMEFF2 CLTCL1 MB21D2 NOX5 CFAP96 REV1 NHS IGKV1D-8 PRICKLE2 PKIA SATL1 NBL1 CFAP36 CHL1 PDIA2 CDH13 CDH7 SOWAHD MMP23A
SCN4B LINC00689 SLC25A40 UGT2B15 GRM7 KRT222 DZIP3 FRRS1L SLC20A2 EIF3J RPRM SPATA17 MCRIP2 RAB39A LUZP2 CDS1 ZFYVE28 PDE1B ARHGAP45 SPTB PRR5-ARHGAP8 EFNA5 POU5F1 BFSP1 DUSP5P1
PCDH10 ATOH7 CELF6 TDRD7 CACNA2D2 HCST STPG1 WNT2B TMEM191C TAC1 ALCAM LRATD1 GTF2H5 TOX2 SH3GLB1 KRT86 PPP3CA TIGAR KLHL13 PCP4 CNOT6L LRFN5 SOWAHA HS3ST2 CDH22
CCDC85A LILRB1 WDR7 ATXN1L TLCD4 MAP1A NBN PNMA8A BBS12 MAP9 LOC100288315 SLC6A1 DIPK1A MST1 ZNF540 ODF2L NBEA GORASP1 PPP2R2C CATSPERZ PRAME ZNF618 MUC21 EPB41L4B C8orf48
RFPL3S DEPTOR COLGALT2 ARL3 CCDC87 SELENOM ADGRL3 AMFR FBF1 KRT4 ENGASE CRABP2 LARP1B
